microRNA set: RPRD2
Species: Homo sapiens
Database: miEAA, NPInter mature

microRNAs (34):
hsa-miR-1197 hsa-miR-1262 hsa-miR-1286 hsa-miR-1287-5p hsa-miR-1294 hsa-miR-136-3p hsa-miR-146a-3p hsa-miR-146b-3p hsa-miR-15b-3p hsa-miR-1909-3p hsa-miR-1911-3p hsa-miR-202-3p hsa-miR-2114-3p hsa-miR-2115-3p hsa-miR-223-3p hsa-miR-3174 hsa-miR-3192-5p hsa-miR-3202 hsa-miR-320e hsa-miR-362-3p hsa-miR-4269 hsa-miR-432-3p hsa-miR-515-3p hsa-miR-519e-3p hsa-miR-578
hsa-miR-587 hsa-miR-624-3p hsa-miR-631 hsa-miR-769-3p hsa-miR-888-3p hsa-miR-890 hsa-miR-92a-1-5p hsa-miR-93-3p hsa-miR-96-3p
